positive regulation of mucus secretion
Sus scrofa, Gene Ontology annotations

Any process that activates or increases the frequency, rate or extent of the regulated release of mucus from a cell or a tissue.

Identifier: GO:0070257
Synonyms: positive regulation of mucus production
Parent terms: is a positive regulation of secretion; is a positive regulation of multicellular organismal process; is a regulation of mucus secretion
Regulates: positively regulates mucus secretion
Aspect: biological process
Evidence codes: IEA electronic annotation

Genes annotated directly (2):
- ALOX12B (arachidonate 12-lipoxygenase, 12R type): involved in, IEA
- P2RY2 (purinergic receptor P2Y2): involved in, IEA
